Organism: Homo sapiens
Source: Harmonizome dataset HMDB Metabolites of Enzymes
Set type: metabolite
Association: protein-metabolite associations by manual literature curation
Measurement: association by literature curation

Genes (34):
- CD36 (CD36 molecule (CD36 blood group))
- PNLIPRP2 (pancreatic lipase related protein 2 (gene/pseudogene))
- MGLL (monoglyceride lipase)
- CEL (carboxyl ester lipase)
- DGAT2 (diacylglycerol O-acyltransferase 2)
- APOB (apolipoprotein B)
- PLB1 (phospholipase B1)
- DGAT1 (diacylglycerol O-acyltransferase 1)
- LIPF (lipase F, gastric type)
- MOGAT1 (monoacylglycerol O-acyltransferase 1)
- PNPLA4 (patatin like domain 4, phospholipase and triacylglycerol lipase)
- SLC27A1 (solute carrier family 27 member 1)
- CES1 (carboxylesterase 1)
- PNLIP (pancreatic lipase)
- P4HB (prolyl 4-hydroxylase subunit beta)
- APOC3 (apolipoprotein C3)
- LIPA (lipase A, lysosomal acid type)
- MTTP (microsomal triglyceride transfer protein)
- PNPLA3 (patatin like domain 3, 1-acylglycerol-3-phosphate O-acyltransferase)
- LIPG (lipase G, endothelial type)
- CPT2 (carnitine palmitoyltransferase 2)
- PNLIPRP1 (pancreatic lipase related protein 1)
- APOA4 (apolipoprotein A4)
- APOE (apolipoprotein E)
- CPT1A (carnitine palmitoyltransferase 1A)
- LIPC (lipase C, hepatic type)
- CPT1B (carnitine palmitoyltransferase 1B)
- MOGAT3 (monoacylglycerol O-acyltransferase 3)
- CETP (cholesteryl ester transfer protein)
- MOGAT2 (monoacylglycerol O-acyltransferase 2)
- APOA1 (apolipoprotein A1)
- LIPE (lipase E, hormone sensitive type)
- LPL (lipoprotein lipase)
- APOA5 (apolipoprotein A5)

Set: TG(18:0/22:1(13Z)/20:2n6)
Link: http://www.hmdb.ca/metabolites/HMDB45033
